Disease: Xerostomia
Species: Homo sapiens
Database: DisGeNET, all sources
UMLS: C0043352
Class: Finding

Score 0.1 to 0.3 (56):
- ANG (angiogenin)
- ANXA11 (annexin A11)
- B2M (beta-2-microglobulin)
- CFAP410 (cilia and flagella associated protein 410)
- CAV1 (caveolin 1)
- CCNF (cyclin F)
- CHRM3 (cholinergic receptor muscarinic 3)
- CCR6 (C-C motif chemokine receptor 6)
- CCN2 (cellular communication network factor 2)
- DAO (D-amino acid oxidase)
- DCTN1 (dynactin subunit 1)
- EPHA4 (EPH receptor A4)
- ERBB4 (erb-b2 receptor tyrosine kinase 4)
- FGF10 (fibroblast growth factor 10)
- FGFR3 (fibroblast growth factor receptor 3)
- FGFR2 (fibroblast growth factor receptor 2)
- FUS (FUS DNA/RNA binding protein)
- GLE1 (GLE1 RNA export mediator)
- GSN (gelsolin)
- HLA-DRB1 (major histocompatibility complex, class II, DR beta 1)
- HNRNPA1 (heterogeneous nuclear ribonucleoprotein A1)
- IRF5 (interferon regulatory factor 5)
- LBR (lamin B receptor)
- NEFH (neurofilament heavy chain)
- NEK1 (NIMA related kinase 1)
- PFN1 (profilin 1)
- PON1 (paraoxonase 1)
- PON2 (paraoxonase 2)
- PON3 (paraoxonase 3)
- PRPH (peripherin)
- ATXN2 (ataxin 2)
- SCN9A (sodium voltage-gated channel alpha subunit 9)
- SOD1 (superoxide dismutase 1)
- VCP (valosin containing protein)
- TAF15 (TATA-box binding protein associated factor 15)
- TP63 (tumor protein p63)
- SQSTM1 (sequestosome 1)
- CLDN10 (claudin 10)
- VAPB (VAMP associated protein B and C)
- MATR3 (matrin 3)
- FIG4 (FIG4 phosphoinositide 5-phosphatase)
- OPTN (optineurin)
- PPARGC1A (PPARG coactivator 1 alpha)
- AFG3L2 (AFG3 like matrix AAA peptidase subunit 2)
- UNC13A (unc-13 homolog A)
- TARDBP (TAR DNA binding protein)
- CHMP2B (charged multivesicular body protein 2B)
- TBK1 (TANK binding kinase 1)
- UBQLN2 (ubiquilin 2)
- TREM2 (triggering receptor expressed on myeloid cells 2)
- GLT8D1 (glycosyltransferase 8 domain containing 1)
- NOD2 (nucleotide binding oligomerization domain containing 2)
- TUBB6 (tubulin beta 6 class V)
- EDARADD (EDAR associated via death domain)
- C9orf72 (C9orf72-SMCR8 complex subunit)
- CHCHD10 (coiled-coil-helix-coiled-coil-helix domain containing 10)
